Organism: Homo sapiens
Source: Harmonizome dataset NURSA Protein Complexes
Set type: protein complex
Association: protein-protein complex associations by identification of protein in complex recovered using IP-MS
Measurement: protein complex by immuno-precipitation followed by mass spectrometry

Genes (457):
SRRM2, EIF2S1, EEF1A2, CDSN, DYNC1LI1, DCTN1, FAM120B, TPM3, PDCD7, PCBP2, EIF4A1, BUB3, HSPD1, PCMT1, CSNK2A2, SMARCA4, CDC73, MYL12A, PHF14, YWHAE, ELOC, SPAG5, SEPTIN11, POGZ, EP400,
HNRNPM, SNW1, RPS4X, EIF4A3, DDB1, CAPZB, GTF2IRD1, EBNA1BP2, HSP90AB1, EFHD2, RPL10, PCYT1B, H2BC10, RBM25, NCOA5, HNRNPA3, WDR82, ITSN1, ACTN4, TUBA1A, NUP153, CRBN, DHX9, RPL4, SNRPN,
MAP7, KCNQ5, UBAP2L, RSL1D1, CTR9, HCFC1, CNOT2, DCTN3, DCTN2, NMNAT1, RAN, PCBP1, ANLN, DNAH7, ATP5F1B, PCMTD2, PPIL2, RBBP4, CDC16, NCOR2, WTAP, SBSN, CLASP1, TUBB3, POLDIP3,
SMC1A, EXOSC10, TCOF1, VPS45, RAD50, DIAPH3, TCP1, ZC3HAV1, PLIN3, AKAP8L, HSPA9, USP39, EEF1D, G3BP2, RPA2, CHD8, HSPA5, PRPF6, LMNA, FASN, CCT6A, TRIM21, ETV6, NDRG1, XRCC1,
SART1, SEPTIN8, SLTM, CHD4, ANAPC5, CDC23, CAPRIN1, TPM2, BASP1, RFC5, CHD3, DLST, SNRNP40, C1orf226, MYH9, RAB33B, RFWD3, CDK12, QKI, TMPO, ZBED1, CDC42EP4, PLEC, PARP1, PTBP1,
RIF1, MYH11, RPL8, DDX21, DYNC1H1, GAPDH, PRKDC, UBR5, NONO, SPTBN1, H1-1, NELFB, PUS3, CSNK2B, SEPTIN2, PCYT1A, PLOD3, RPL7A, DDX3Y, GTF2I, RPS3A, POLR1G, BCAS2, RAB5A, SCRIB,
RPRD2, SERBP1, GAPVD1, PLEKHA5, UBTF, ARHGEF2, TUBA1B, CBX3, CCT8, NAT10, PCCA, GTF3C1, RBSN, RPL18, PACSIN2, SFPQ, PRRC2C, PCMTD1, MAP7D3, RPL22, DLAT, CLTC, PRPF3, CPSF6, RBMXL1,
AP3S2, SP1, HSPA8, VIM, PHF3, CDC27, SNRPE, XRCC5, TRRAP, ACTR1A, CFL1, CDK9, EPB41L2, CRY2, HSP90AA1, ABLIM1, YEATS2, RPL3, TOP2B, ANAPC1, HNRNPR, NUFIP2, PUM1, SNRPB2, ZFP91,
CSNK2A1, ALYREF, U2AF2, DHX30, RPS27A, MTCL1, HNRNPA1, SAFB, SMARCA5, NPM1, RANBP2, RASGRF1, EFTUD2, FIP1L1, DNAH8, SEC16A, SYNCRIP, SYMPK, PPP1R10, ACTA1, TRAFD1, RRM2, MTA2, FUS, RPS3,
BPTF, KDM1A, AHCTF1, ATXN1L, HNRNPU, ACACA, HSPA1L, SCYL3, HLTF, MVP, ANAPC10, PRC1, NOLC1, DDX52, HSPA1B, RPL24, EWSR1, H2BC14, CEP170, EEF1G, HNRNPDL, CALM3, HNRNPA2B1, RFC4, PRPF8,
MAP2K2, SF3A1, SF3B2, KIF14, CDC5L, DDIT4, MATR3, MYH10, EMSY, CORO1B, RPS18, SEPTIN5, RFC3, GATAD2B, DCD, GATAD2A, NPAT, MICALL1, DDX41, AMBRA1, ANKRD11, SMARCC2, RRBP1, IQGAP1, CSTA,
CHAMP1, ANXA2, MRGBP, TPR, RAVER1, RANGAP1, GIGYF2, TRIM28, EEA1, DSG1, DSP, CTTN, KPNB1, RPS16, CCAR2, TUBB2A, PSPC1, PAF1, TUBB, TSLIG2, WIZ, SF3B3, ACTC1, TPM4, TXN,
ZNF185, MED4, ATAD5, CLASP2, ALPI, RPL11, HNRNPF, TMOD3, KIF22, TUBA3E, KPNA1, HRNR, RPS25, CCT3, CCAR1, ANKRD17, TUBB4B, HSP90B1, CLTCL1, YWHAB, SNRPA1, ALDOA, WNK1, DNAJA1, MYO5C,
TOX4, RACGAP1, MKI67, CKAP5, RPS13, AIMP1, TFPT, RCN1, MISP, WDR5, TOP2A, KIF2C, DYNC1I2, NUMA1, HSPB1, RTF1, NAIF1, KIF27, RFC2, DYNC1LI2, CIC, AP3M1, RPLP0, SET, U2AF1,
CNOT12, RPL14, SORBS2, SEPTIN9, TJP1, U2SURP, EEIG2, TARDBP, UBA52, H2AC8, SEPTIN6, RPLP1, EPRS1, SMARCB1, ZFR, PRPF40A, DIDO1, YBX1, TPM1, TICRR, TUBA3C, ACTL6A, RAB1B, HDLBP, DDX46,
RPA1, TGS1, RPL13, COPZ1, H1-10, MYO1C, LAD1, ANAPC4, SMC3, MAD1L1, ARID2, PPP1CC, SNRPD3, TOP1, DBN1, RBMX, RPS8, NCAPD3, SLX4, HDAC1, ANAPC2, KIF23, ACTR2, KIFC1, NEK1,
ILF3, HSPA6, G3BP1, EIF4A2, CFAP410, FLNA, SPTAN1, CNOT9, TP53BP1, GOLGB1, SEPTIN7, SF1, HNRNPAB, RBM39, H1-5, SF3B1, MSANTD4, EIF2A, RPLP2, AP3S1, NCOR1, TSFM, HNRNPD, NOP2, CEP97,
TAF15, TUBB6, TRIP13, ACTB, CNOT1, CCDC124, PRDX1, DAB2, SNRNP200, LEO1, DDX5, PBRM1, DDX17, AHNAK, HNRNPUL1, H1-2, FLNB, GSN, RPL19, RPS14, MDC1, MTREX, CCT5, ANAPC7, DHX15,
KHDRBS1, NOP58, EPS15L1, SMARCA1, DOP1B, DCTN5, NUP160

Set: ab_M_YW (RFWD3)
